# ZNF528 (zinc finger protein 528)

Organism: Homo sapiens
Source: ChEA3 tissue library, cervix
Content: genes co-expressed with the factor in samples of this tissue

Co-expressed genes (300):
PTGIS, GAL3ST4, SMIM14, MLPH, TSPAN5, ZNF737, CCDC149, TCEAL3, AKT3, ST6GAL2, ZNF43, APPBP2, RTL5, DENND10, C6orf141, KIAA0408, ZNF677, PLEKHH2, TMEM119, CSMD2, PRELP, AMPH, ARMC9, SYT11, ZFP30,
FEZ1, PIK3R1, SOX6, IPO5P1, SLC13A3, SETDB2, JAM2, ATL1, CAB39L, CYP4V2, ZC3H13, NTNG1, ZDHHC14, ZNF829, PAK3, BCAS1, ZNF141, ZNF253, SPOCD1, CMYA5, TCF4, NRK, PPP2R3A, RORB, ZNF91,
KIAA0513, RP11-382A20.3, ZNF875, VCAN, ZNF329, ZNF439, RBP1, SPATS2L, KLHL7, ZNF83, EPHA4, RP11-586D19.1, KANSL1L, SLC7A14, PDPN, DCC, ZSCAN18, SENP7, GPR137C, GPR137B, STARD10, ULK2, ZNF846, FBLIM1, CEP112,
RASSF3, CREBRF, SPPL2A, AMD1P4, GUSBP5, ZNF345, ARMCX1, TBX2, ABRAXAS1, PPM1K, LGALS8, TMEM108, FKBP7, ITIH5, ZNF20, ANXA4, AC005154.7, IL17RD, ZNF432, ZNF418, GCC2, C8orf34, FNIP2, ZNF487, ESR1,
DDX25, PRDM2, CFAP107, RNF180, SNAPC1, CC2D2A, ABCA6, MYL10, RAB21, L3MBTL3, AC009237.8, ZNF461, ZNF429, GINM1, RSPH3, TSPYL5, SNAP29, DYNC2LI1, ANPEP, TMEM86A, PYCARD, EMILIN2, FAM180A, ZNF271P, SNN,
GNG2, FAM177A1, PCDH10, RP3-403A15.5, TBC1D27P, PREX2, SYP, ZDHHC20, FAR2, LY6G5C, SIRPA, DMAC2L, PLTP, GTPBP10, XXBAC-BCX105G6.12, ZNF470, ZNF724, TLE1, BEND7, SMAD9, RORA, DENND2A, GTF2IRD2, RELN, PPP1R3B,
C14orf132, FAT3, NBPF14, IKZF3, COL9A1, ZNF726, ABCC9, SERINC5, CES4A, SATB1, NOS2P3, CNIH3, MOB1B, AC098614.2, PLXDC2, TMOD2, CFAP91, UBXN2A, NMT2, MAF, DEPDC4, MMP16, PCDHGA9, VASH2, PBX3,
RHBDL2, TAPBPL, S1PR1, F2RL1, TRIM69, PDGFD, ZNF264, TRIQK, PKNOX1, CDH13, STX12, UGDH, B3GALT1, INIP, TNFSF14, FREM2, PLXNC1, CPQ, WDR93, WDR17, HDAC9, HMGB1P1, OLFML1, KCNJ6, TCF23,
ARMCX3, SCIMP, FOXO1, ZNF595, DZANK1, BDKRB1, ADRA1A, RIN2, OPTN, PRND, ZNF835, PTGER2, NRP2, CRCP, MAPK10, MICU3, TMEM130, ACSS3, TMSB15B, ATP1A4, XRN2, LARGE1, FAM110B, AS3MT, C2,
SLC19A3, DTWD2, PARD6G, TRHDE, IQCN, CCDC28A-AS1, PADI4, SULT2A1, ARHGAP20, CFAP251, CELP, YPEL5, CNTNAP2, AC008132.13, LAYN, ABCA9, ZNF540, TMEM106B, LTBP2, ATXN1, NRP1, DMC1, CFAP300, ARL6IP5, ZNF254,
AC024592.12, TLR7, ZNF516, OLFML3, KCNG4, RP13-198D9.4, VSIG1, RUFY3, STX7, TRAPPC4, RP3-499B10.3, CYP27A1, CIART, EVC, ZNF430, MBD5, SNCAIP, UEVLD, TACC1, EEA1, EVC2, HECA, PDZRN3, ZNF716, ANTXR2,
LRFN5, LRRN4CL, SLC67A2, LRRC2, TMEM204, PANO1, KCNE3, ZNF790, GFRA1, NRROS, ELF5, SPN, RP11-648O15.1, PLEKHO1, CA5B, KCTD18, CCBE1, S1PR3, GPNMB, GSN, DOP1B, C2orf92, KCNMB2, RPLP0P2, RASL12
